# circulatory system process

Organism: Macaca mulatta
Source: Gene Ontology annotations
Aspect: biological process
Evidence codes: IEA electronic annotation

An organ system process carried out by any of the organs or tissues of the circulatory system. The circulatory system is an organ system that moves extracellular fluids to and from tissue within a multicellular organism.

Genes annotated directly (1):
- SVEP1 (sushi, von Willebrand factor type A, EGF and pentraxin domain containing 1): involved in, IEA

Further genes annotated to more specific terms (233):
P2RY2 ATP1A2 ZDHHC21 ANGPT1 FGB EDNRB HTR1D RGS2 FABP5 FGA UTS2R AVPR1B KCNE5 KNG1 GPD1L AGTR2 VEGFA MME CACNA1D ADRA2C SOD1 ITGA9 HRH1 MRPS6 NOX4
F6ZX97 SLIT2 SCN3B KCNE4 ATP6AP2 NOS2 KCNMA1 RAMP2 TJP2 WWTR1 YES1 ANK2 INS CPS1 GATA6 CDH5 SCN5A CYP11B1 GPX1 CALHM5 DLG1 ADRA2B SRC QRFP GCH1
ADM5 ADRB1 PKP2 ADRB3 TJP3 PLVAP DDAH1 GLP1R MYH13 TTN AGER KCNH2 FBN1 PRKAA1 ID2 PRCP PDE1C NPR2 HTR7 F5 SGCD TBXA2R C2CD4B CSRP3 BCR
EDN3 MYL7 HTR2B MYL4 CORIN ITGB1 CDC45 LOC708732 ADRA1A HTR1A SCN1B OR51E2 ADRB2 FLVCR2 ECE1 EDNRA AGTR1 ABCG2 ANPEP TNNT2 RAMP3 ACE RYR2 ADM YAP1
MYL2 SGCG WNK1 SLC16A2 ABCC1 NOS3 PREP APOE GRK2 FGG ADIPOQ SLC2A5 PTPRJ ZNHIT1 ADORA2B SERPINF2 CPA3 SCN1A ACVRL1 DRD5 LOC719436 WNK4 TNNI1 PPCS KLK3
OXGR1 GPER1 FYN EMILIN1 ENPEP KCNK3 ATP1A4 A0A1D5R8D2 TJP1 REN AGT HTR1B LNPEP PIK3CA TGFB1 OXTR KCNJ2 NPPA GPR4 AVPR2 TPM1 KCNJ8 UTS2B EDN1 SCPEP1
NOS1 GPR37L1 SGCZ PRKG1 ROCK1 CACNA1C TNNC1 BDKRB2 AVPR1A BMP6 ATP1B1 RNLS ADM2 C9H10orf71 SH3GL2 KCNQ1 ADRA1B ERAP2 KCNA5 FERMT2 ATP2B1 F2RL1 MYL9 ADRA2A DRD1
CARTPT KLK1 ACE2 CYP11B2 KCNE3 TNNI2 GSN SLC5A1 NPPB PLEC NPR1 MYL3 ITGA4 PDE2A3 GCLC PDE3A GCLM FGR AVP GNA11 ERAP1 GNA12 CACNB2 SCN4B EDN2
TAC3 TRPV4 CD36 DLL1 DOCK5 HRH2 SLC2A3 BMPR2 MFSD2A OCLN P2RX4 SLC5A6 UTS2 SLC27A1 SCN2B KCNJ5 LRP5 DMD COL1A2 CACNA2D1 F2R ACTC1 CASQ2 RANGRF C2CD4A
SLC27A4 ADRA1D CDC42 DNM1L MYH6 ADCY6 AGTRAP DOCK4

Identifier: GO:0003013
Parent terms: is a system process
Child terms with annotated genes: heart process (65); vascular process in circulatory system (116); blood circulation (214)
